Organism: Rattus norvegicus
Source: Gene Ontology annotations
Aspect: biological process
Evidence codes: IBA biological aspect of ancestor; IEA electronic annotation; ISO sequence orthology; ISS sequence or structural similarity

Genes annotated directly (10):
- Sf3b1 (splicing factor 3b, subunit 1): involved in, IEA; IBA; ISO
- Srpk1 (SRSF protein kinase 1): involved in, IBA
- Cwf19l2 (CWF19 like cell cycle control factor 2): acts upstream of or within, ISO
- Rbm5 (RNA binding motif protein 5): involved in, ISS; IEA; ISO
- Gemin2 (gem (nuclear organelle) associated protein 2): involved in, IEA
- Gemin6 (gem (nuclear organelle) associated protein 6): involved in, IEA
- Rsrp1 (arginine and serine rich protein 1): involved in, ISS; ISO
- Usp39 (ubiquitin specific peptidase 39): involved in, IEA; IBA; ISO
- Srpk3 (SRSF protein kinase 3): involved in, IBA
- Crnkl1 (crooked neck pre-mRNA splicing factor 1): involved in, ISS; IBA; ISO

Genes annotated directly: involved in, IEA; ISO (4):
Gcfc2 Ncbp1 Scaf11 Srpk2

Genes annotated directly: involved in, ISO (4):
Smn1 Prpf19 Ddx39b Zrsr2

Further genes annotated to more specific terms (185):
Celf1, Celf2, Celf3, Celf4, Celf5, Ddx42, Ddx46, Htatsf1, Isy1, Khdc4, LOC120093291, LOC120093302, LOC120093313, LOC120093324, LOC120093335, LOC120093346, LOC120093379, LOC120093427, LOC120093465, LOC120093942, LOC120093953, LOC120093963, LOC120094020, LOC120094026, LOC120094493,
LOC120094516, LOC120094525, LOC120094536, LOC120094884, LOC120094894, LOC120094898, LOC120094905, LOC120094938, LOC120094945, LOC120094955, LOC120094956, LOC120094957, LOC120094958, LOC120094959, LOC120095385, LOC120095396, LOC120095407, LOC120095418, LOC120095432, LOC120095465, LOC120095476, LOC120095477, LOC120095478, LOC120095479, LOC120095480,
LOC120095481, LOC120095487, LOC120095545, LOC120095751, LOC120095762, LOC120096083, LOC120096403, LOC120096423, LOC120096461, LOC120096753, LOC120096835, LOC120096842, LOC120096844, LOC120097267, LOC120097274, LOC120097275, LOC120097284, LOC120097285, LOC120097291, LOC120097302, LOC120097590, LOC120097607, LOC120097629, LOC120097991, LOC120098018,
LOC120098024, LOC120098041, LOC120098346, LOC120098406, LOC120098415, LOC120098443, LOC120099032, LOC120099075, LOC120099250, LOC120099425, LOC120099436, LOC120099458, LOC120099466, LOC120099513, LOC120099526, LOC120099527, LOC120099529, LOC120099533, LOC120100156, LOC120100178, LOC120100289, LOC120100443, LOC120101288, LOC120101299, LOC120101310,
LOC120101322, LOC120101333, LOC120101355, LOC120101367, LOC120101369, LOC120101379, LOC120101381, LOC120101383, LOC120101398, LOC120102001, LOC120102023, LOC120102096, LOC120102097, LOC120102100, LOC120102106, LOC120102107, LOC120102117, LOC120102644, LOC120102657, LOC120102668, LOC120102679, LOC120102750, LOC120102751, LOC120102752, LOC120102753,
LOC120103202, LOC120103235, LOC120103286, LOC120103289, LOC120103354, Luc7l-ps3, Luc7l1, Luc7l2, Luc7l3, Mbnl1, Nol3, Prpf39, Psip1, Ptbp2, Puf60, Rbmx, Rbmxl1, Rbmxl1b, Rbmxl2, Rbmy1j, Rnu1-136, Rnu1-140, Rnu1-149, Rnu1-24, Rnu1-39,
Rnu1-80, Rnu1-83, Rnu11-3, Rnu12, Rnu12-2l, Rnu2-62, Rnu2-63, Rnu2-64, Rnu6atac, Rnvu1-15, Rnvu1-17, Rnvu1-27, Rnvu1-2a, Rnvu1-33l1, Rnvu1-34, Rnvu1-4, Rnvu1-6, Setx, Sf3a1, Sf3a2, Sf3a3, Sfswap, Slu7, Snrpc, Srsf1,
Srsf10, Srsf12, Srsf6, U1, U2, U2l1, U2l3, U2l6, U2l7, Ythdc1

GO term: spliceosomal complex assembly
The aggregation, arrangement and bonding together of a spliceosomal complex, a ribonucleoprotein apparatus that catalyzes nuclear mRNA splicing via transesterification reactions.
Identifier: GO:0000245
Parent terms: is a protein-RNA complex assembly; part of mRNA splicing, via spliceosome
Child terms with annotated genes: mRNA branch site recognition (57); mRNA splice site recognition (122); U2-type prespliceosome assembly (6)
